# HP_NECK_MUSCLE_WEAKNESS

Organism: Homo sapiens
Source: MSigDB 2026.2.Hs, Human Phenotype Ontology

Neck muscle weakness. Decreased strength of the neck musculature. [https://orcid.org/0000-0002-0736-9199]

Members (92):
COL13A1, MT-TL1, PYROXD1, SLC22A5, KLHL41, MYL1, JAG2, CHRNA1, COL6A2, GNE, NOTCH2NLC, FUS, SORD, FLNC, ALS2, CNBP, LMNA, CHCHD10, MYH7, TRMT2B, GYG1, LPIN1, MTM1, MUSK, GFPT1,
SLC25A1, DNM2, ATP13A2, SPTLC2, SLC52A3, SLC5A7, FA2H, CRYAB, SIGMAR1, CHRNE, ADCY5, COLQ, MT-CO3, COL6A1, TARDBP, RNASEH1, SLC52A2, SPTLC1, LMOD3, KBTBD13, JPH1, POLG, UBQLN2, LRIF1, TPM2,
COL12A1, LAMB2, GALC, GMPPB, MT-ATP8, PLIN4, PSAP, TNNT1, ERLIN1, SPG11, CAV3, DYSF, ACTA1, MYH2, SGCG, CHRND, TTN, OBSCN, CFL2, MEGF10, MT-CO1, SELENON, TOP3A, MYPN, RRM2B,
TRIP4, TPM3, PRPS1, MTMR14, COL6A3, LAMA2, NEB, SYNE1, TMEM43, TGM6, HSPB8, PABPN1, MORC2, DES, PNPLA2, ORAI1, TRIM32

Exact source: HP:0000467
